# GOMF_LYSOPHOSPHOLIPASE_A1_ACTIVITY

Organism: Mus musculus
Source: MSigDB 2026.2.Mm, GO molecular function

lysophospholipase A1 activity

Members (22):
Abhd12, Abhd12b, Abhd4, Aspg, Cel, Enpp2, Gde1, Gdpd1, Gdpd3, Lipc, Lypla1, Lypla2, Pla1a, Pla2g4a, Pla2g4b, Pla2g4c, Pla2g4f, Pla2g6, Plb1, Pnpla6, Pnpla7, Pnpla8

Exact source: GO:0120558
